Rectal cancer
Homo sapiens, miEAA, MNDR precursor

microRNAs (3):
hsa-mir-155 hsa-mir-200c hsa-mir-34a
